Organism: Homo sapiens
Source: ChEA3 tissue library, urinary
Content: genes co-expressed with the factor in samples of this tissue

Co-expressed genes (300):
CTAGE11P, CTB-23I7.2, AC005534.6, MTND1P2, RPL23AP57, AC097523.3, EEF1B2P6, RP11-411B10.8, DNAJC8P1, RAB1C, RP11-44N17.1, BET1P1, ARL6IP1P1, AC007238.1, RP11-2G17.1, AC004899.3, RP3-467N11.2, HPRT1P2, RP11-42D20.1, SRP72P1, NUS1P4, TLK1P1, CTD-2538A21.1, PMPCAP1, HMGB1P30,
CYCSP42, RP4-580O19.2, RP13-313G19.2, HSPD1P3, TCP1P1, RP11-3M1.3, RP11-666O2.5, USP8P1, GGTLC2, RP11-342M1.7, WDR82P2, CDV3P1, HSPD1P2, RP11-252C24.2, SNRPGP8, KCNA4, VWA8P1, GMFBP1, BRWD1P1, PKMP4, RP11-438O11.1, EEF1A1P17, RP11-352B15.5, RPL19P14, CTD-2132H18.3,
PSMC1P8, RP11-325P15.2, AC139143.2, NPM1P8, RP1-319M7.2, PA2G4P1, PFN1P11, VDAC1P5, FRG1GP, RP5-854E16.2, PSMC1P3, CTD-2102P23.1, EIF3LP2, DCAF8L2, RP11-265B8.5, RP11-542E6.3, RP5-1041C10.3, HMGN2P22, MTRNR2L13, RP11-397E7.2, RP11-59O2.1, RP11-958J22.2, GOT2P3, BTBD10P1, HMGB3P6,
RPL30P14, CTC-471J1.10, HSPA8P14, NUTF2P6, CCNQP3, RP11-451J24.1, LETM1P2, RPL30P2, RP13-347D8.1, CHCHD3P1, MAPRE1P1, RPL17P51, RP1-305B16.3, RP11-30M20.1, RP11-355K23B.1, RPL7P43, TUBB4BP7, MTCYBP19, AC006116.22, PHB1P21, RP4-800M22.1, RP11-325O24.2, FABP3P2, PEBP1P2, RP1-3E10.2,
RP11-488L18.3, GOT2P2, ACTBP2, CNN2P10, CTD-2122P11.1, PAICSP2, RP11-28P17.3, KRT8P10, GAPDHP65, EXOC5P1, RP11-672L10.5, THAP12P6, RP11-804H8.5, AC018442.1, CTB-187L3.1, RPL36AP21, AC009502.1, RP4-570O12.2, RP11-164H5.1, RPS15AP9, RPL23AP37, CTA-440B3.1, ATP5MC1P6, EIF4BP6, ELL2P1,
EIF2S3B, UBE2Q2P10, NIFKP6, UBA52P6, TMED10P1, SUCLA2P3, MTCYBP5, RPS4XP17, RP11-490K7.1, COPS5P1, RANP4, DNAJC19P9, AC091654.7, RP6-29D12.3, BTF3P7, RP11-241J12.3, RP11-54I5.1, SLC25A5P5, RP11-516A11.1, RP11-93O17.1, RPL21P6, FTH1P2, RP11-379K17.5, EIF4A1P10, RP11-389O22.4,
AC105402.3, RP3-514P16.1, DYNLL1P3, AC111200.7, SOCS5P5, RPS7P6, CYCSP1, UBBP4, CTB-158E9.2, SHC1P1, RBMY2FP, RPS7P11, RP11-147K6.2, RPL7L1P12, PHOX2A, RP5-836E8.1, RP11-423F24.3, RP4-724P12.1, AC016716.1, HSP90AB7P, R3HDM2P2, CCT5P2, RP3-400B16.2, MTND3P19, AC125238.2,
RP11-643G16.3, RP11-54O7.10, CTC-448F2.3, RP11-7D5.2, RPL17P20, CTB-52I2.4, BNIP3P1, VDAC1P2, RP11-524L6.2, RP11-252I13.1, RP11-543B16.2, RP6-99M1.1, CYCSP27, RP11-39C10.1, UBBP3, ASS1P10, COP1P1, HS6ST1P1, RP11-286H14.4, RP1-28C20.1, RP11-60C6.8, ATP5F1BP1, RPS3AP22, UBBP1, RP11-438L7.3,
ABCF2P1, RP11-229A12.2, HSPA1L, DPH3P1, EEF1B2P2, RPS23P7, NDUFAF4P1, RP11-956A19.1, PRPF38AP1, RP11-440K22.1, ALDOAP1, COX6CP16, ALDOAP2, AC013470.6, MIX23P5, NPM1P43, RANP6, PTBP1P, RP11-829H16.2, SUCLG2P2, MTND5P10, RP11-367O10.1, ST13P10, RPS4XP19, PNKDP1,
MRPL2P1, RP11-488L18.1, VDAC1P10, RP11-567G24.1, RPL4P3, SULT1D1P, RP11-92C4.4, RP11-555H23.1, RP11-51O6.1, RP11-641C17.1, CTD-2643K12.1, RP11-549B18.3, SDAD1P2, CBX3P4, RP11-58K22.2, AC006445.6, YWHAQP7, NUCKS1P1, RP11-23F23.3, UROC1, RPS17P2, BTF3P9, RP11-154D3.1, RP11-126D17.1, GRK6P1,
RPL24P4, RP11-369G6.2, FTH1P5, RPS8P6, SLC25A5P8, AC090804.1, ZFYVE9P1, VDAC1P11, TNPO1P3, CTB-85P21.1, RP11-585F1.8, SEPTIN7P7, RP11-641A6.5, CHCHD4P4, RP11-746M1.8, TARDBPP1, GAPDHP28, RPL35P5, PABPC3, RP11-385M4.2, AC092573.2, RP11-343B5.1, RP6-204F4.2, RP11-347C18.1, RP11-216M21.9,
RP11-480I12.2, RPL5P29, RPL5P8, NECAP1P1, ATP5F1AP1, ATP5MC2P1, CALM2P3, RP11-680L20.1, PTGES3P1, RPL10P1, C1DP2, RP11-129H15.4, SRPK2P1, IMMTP1, AFG3L2P1, PTP4A1P2, RP11-137N23.1, HSP90B2P, RIOK3P1, RP11-204K16.1, PDIA3P1, IL27, RP11-161H23.10, RP11-574M7.2, AC108039.1

Transcription factor: ZNF534 (zinc finger protein 534)
